# ICD10:K31

Organism: Homo sapiens
Source: DISEASES (Jensen lab), knowledge channel; confidence from 1 to 5

Genes annotated directly (2):
- CDH1 (cadherin 1): confidence 5, MedlinePlus
- CTNNA1 (catenin alpha 1): confidence 5, MedlinePlus
